Organism: Rattus norvegicus
Source: miEAA, miRWalk GO mature

microRNAs (3):
rno-miR-1-3p rno-miR-26a-5p rno-miR-290

microRNA set: GO0048813 dendrite morphogenesis
